N-methyltransferase activity
Drosophila melanogaster, Gene Ontology annotations

Catalysis of the transfer of a methyl group to the nitrogen atom of an acceptor molecule.

Identifier: GO:0008170
Parent terms: is a methyltransferase activity
Child terms with annotated genes: rRNA (adenine-N6,N6-)-dimethyltransferase activity (3); mRNA 5'-cap (guanine-N7-)-methyltransferase activity (1); rRNA (adenine-N6-)-methyltransferase activity (2); arginine N-methyltransferase activity (12); lysine N-methyltransferase activity (41); glycine N-methyltransferase activity (1); protein-L-histidine N-tele-methyltransferase activity (2); protein-glutamine N-methyltransferase activity (4); rRNA (uridine-N3-)-methyltransferase activity (1); rRNA (cytosine-N4-)-methyltransferase activity (1); protein-L-histidine N-pros-methyltransferase activity (1); tRNA (guanine(10)-N2)-methyltransferase activity (1); tRNA (guanine(26)-N2)-dimethyltransferase activity (1)
Aspect: molecular function
Evidence codes: IEA electronic annotation

Genes annotated directly (1):
- Setd3 (SET domain containing 3): enables, IEA

Further genes annotated to more specific terms (68):
SmydA-9 Smyd4-4 CG2614 CG9643 CG17219 Art8 SmydA-7 Su(var)3-9 trx Set8 mtTFB2 Art1 ham CG1074 Mettl5 CG7889 CG3337 Smyd4-1 csul CG9154 SmydA-1 Art3 E(z) ash1 Trm1
Hmt4-20 SmydA-8 CG10909 SmydA-3 CG10947 Art9 trr Art7 Lpt Art6 SmydA-2 NSD Fib CG33230 SmydA-5 Smyd5 Gnmt egg Art4 CG14683 Smyd4-3 CG17726 CG10584 SmydA-6 SmydA-4
CG12863 CG11837 HemK1 Rnmt Set2 mtTFB1 CG32152 Smyd4-2 Set1 CG12128 CG5339 HemK2 G9a CG5013 Art2 Smyd3 gpp CG4565
